Organism: Homo sapiens
Source: Blood transcription modules (Li and others, 2014)

Genes (12):
IL15, CD27, BIRC3, GPR183, IGKV4-1, IGKC, PLSCR1, TAP1, IRF4, SLAMF7, LY9, CCL19

Module: TBA (M121)
